# autosomal dominant intellectual developmental disorder 58

Organism: Saccharomyces cerevisiae S288C
Source: Alliance of Genome Resources disease annotations
Evidence codes: IEA electronic annotation

An autosomal dominant intellectual developmental disorder that has material basis in heterozygous mutation in the SET gene on chromosome 9q34.

Associated genes (1):
- VPS75 (Vps75p): implicated via orthology, IEA based on SET (Hsa)

Identifier: DOID:0061032
Synonyms: Autosomal Dominant Mental Retardation 58; INTELLECTUAL DISABILITY, AUTOSOMAL DOMINANT 58; MRD58
Parent terms: is a autosomal dominant intellectual developmental disorder
